Organism: Homo sapiens
Source: Enrichr library PFOCR Pathways 2023
Set type: genes read from a pathway figure of a published paper
Resource: https://pfocr.wikipathways.org/

Genes (50):
- CCL11 (C-C motif chemokine ligand 11)
- CCL12
- CCL13 (C-C motif chemokine ligand 13)
- CCL14 (C-C motif chemokine ligand 14)
- CCL16 (C-C motif chemokine ligand 16)
- CCL19 (C-C motif chemokine ligand 19)
- CCL19-PS1
- CCL2 (C-C motif chemokine ligand 2)
- CCL20 (C-C motif chemokine ligand 20)
- CCL21 (C-C motif chemokine ligand 21)
- CCL21A
- CCL21B
- CCL21D
- CCL22 (C-C motif chemokine ligand 22)
- CCL23 (C-C motif chemokine ligand 23)
- CCL24 (C-C motif chemokine ligand 24)
- CCL25 (C-C motif chemokine ligand 25)
- CCL27 (C-C motif chemokine ligand 27)
- CCL27B
- CCL28 (C-C motif chemokine ligand 28)
- CCL3 (C-C motif chemokine ligand 3)
- CCL4 (C-C motif chemokine ligand 4)
- CCL7 (C-C motif chemokine ligand 7)
- CCR2 (C-C motif chemokine receptor 2)
- CCR3 (C-C motif chemokine receptor 3)
- CCR4 (C-C motif chemokine receptor 4)
- CCR6 (C-C motif chemokine receptor 6)
- CCR7 (C-C motif chemokine receptor 7)
- CCR9 (C-C motif chemokine receptor 9)
- CXCL1 (C-X-C motif chemokine ligand 1)
- CXCL10 (C-X-C motif chemokine ligand 10)
- CXCL13 (C-X-C motif chemokine ligand 13)
- CXCL14 (C-X-C motif chemokine ligand 14)
- CXCL16 (C-X-C motif chemokine ligand 16)
- CXCL17 (C-X-C motif chemokine ligand 17)
- CXCL2 (C-X-C motif chemokine ligand 2)
- CXCL3 (C-X-C motif chemokine ligand 3)
- CXCL5 (C-X-C motif chemokine ligand 5)
- CXCL6 (C-X-C motif chemokine ligand 6)
- CXCL9 (C-X-C motif chemokine ligand 9)
- CXCR3 (C-X-C motif chemokine receptor 3)
- CXCR4 (C-X-C motif chemokine receptor 4)
- CXCR6 (C-X-C motif chemokine receptor 6)
- GM10591
- GM12407
- GM13304
- GM13306
- GM21104
- GM2564
- XCL2 (X-C motif chemokine ligand 2)

Gene set: PMC6943912 F1
Study: PMC6943912
